Organism: Homo sapiens
Source: Harmonizome dataset DisGeNET Gene-Disease Associations
Set type: disease
Association: gene-disease associations curated from genetic association studies
Measurement: genetic association by data aggregation from genome-wide association and other genetic association studies

Genes (12):
AKT1, ALAD, BAP1, CST3, CSTB, CTSL, HES1, MLLT10, NF2, PGR, PTEN, SMO

Set: Cerebral Convexity Meningioma
Link: https://www.disgenet.org/browser/0/1/0/C0751303
